Organism: Homo sapiens
Source: Enrichr library Elsevier Pathway Collection
Set type: genes taking part in a curated pathway
Resource: http://www.transgene.ru/disease-pathways/

Genes (44):
MAP3K14 PLCG1 FOS ITPR1 IKBKB STAT5A JUN AHR IL2RB CTLA4 MAPK1 TGFBR2 GZMB GRB2 PDPK1 ZAP70 TGFB1 NFATC2 FOXP3 LAT IL10 IRF4 MAP2K2 NT5E PRF1
PTK2B AKT1 IL2 LGALS1 JAK1 SOS1 SMAD3 RAF1 JAK3 HIF1A MAP3K8 NFKBIA ENTPD1 MAPK3 TNFSF10 MAP2K1 TGFBR1 IL2RA IL2RG

Set: Treg Cells Promote Immunosuppression in Cancer Immune Escape
